# Postsynaptic Density Membrane (GO:0098839)

Organism: Homo sapiens
Source: Enrichr library GO Cellular Component 2026
Set type: genes annotated to a Gene Ontology cellular component
Resource: http://www.geneontology.org/

Genes (59):
- GRIN3B (glutamate ionotropic receptor NMDA type subunit 3B)
- GRM5 (glutamate metabotropic receptor 5)
- LRFN4 (leucine rich repeat and fibronectin type III domain containing 4)
- GRIN2A (glutamate ionotropic receptor NMDA type subunit 2A)
- LRRC4C (leucine rich repeat containing 4C)
- SLITRK1 (SLIT and NTRK like family member 1)
- PLPPR4 (phospholipid phosphatase related 4)
- CACNG2 (calcium voltage-gated channel auxiliary subunit gamma 2)
- GRIK2 (glutamate ionotropic receptor kainate type subunit 2)
- DLG1 (discs large MAGUK scaffold protein 1)
- SYNDIG1 (synapse differentiation inducing 1)
- SLITRK3 (SLIT and NTRK like family member 3)
- GRID1 (glutamate ionotropic receptor delta type subunit 1)
- IQSEC1 (IQ motif and Sec7 domain ArfGEF 1)
- CLSTN3 (calsyntenin 3)
- GRIK5 (glutamate ionotropic receptor kainate type subunit 5)
- ASIC1 (acid sensing ion channel subunit 1)
- IQSEC2 (IQ motif and Sec7 domain ArfGEF 2)
- DLG4 (discs large MAGUK scaffold protein 4)
- LRFN5 (leucine rich repeat and fibronectin type III domain containing 5)
- CACNG3 (calcium voltage-gated channel auxiliary subunit gamma 3)
- GRM1 (glutamate metabotropic receptor 1)
- GRIA4 (glutamate ionotropic receptor AMPA type subunit 4)
- PTPRS (protein tyrosine phosphatase receptor type S)
- GRIK4 (glutamate ionotropic receptor kainate type subunit 4)
- GRID2 (glutamate ionotropic receptor delta type subunit 2)
- DLG3 (discs large MAGUK scaffold protein 3)
- GRIA2 (glutamate ionotropic receptor AMPA type subunit 2)
- CACNG7 (calcium voltage-gated channel auxiliary subunit gamma 7)
- GRIK3 (glutamate ionotropic receptor kainate type subunit 3)
- DLG2 (discs large MAGUK scaffold protein 2)
- GRIN2B (glutamate ionotropic receptor NMDA type subunit 2B)
- LRRC4 (leucine rich repeat containing 4)
- CACNG5 (calcium voltage-gated channel auxiliary subunit gamma 5)
- LRRC4B (leucine rich repeat containing 4B)
- LRFN2 (leucine rich repeat and fibronectin type III domain containing 2)
- CACNG4 (calcium voltage-gated channel auxiliary subunit gamma 4)
- NLGN4X (neuroligin 4 X-linked)
- GRIN3A (glutamate ionotropic receptor NMDA type subunit 3A)
- NTM (neurotrimin)
- CLSTN2 (calsyntenin 2)
- IQSEC3 (IQ motif and Sec7 domain ArfGEF 3)
- IGSF21 (immunoglobin superfamily member 21)
- GRIA1 (glutamate ionotropic receptor AMPA type subunit 1)
- GRIN2D (glutamate ionotropic receptor NMDA type subunit 2D)
- GRIN1 (glutamate ionotropic receptor NMDA type subunit 1)
- CLSTN1 (calsyntenin 1)
- SORCS3 (sortilin related VPS10 domain containing receptor 3)
- ATP2B2 (ATPase plasma membrane Ca2+ transporting 2)
- CACNG8 (calcium voltage-gated channel auxiliary subunit gamma 8)
- ADAM22 (ADAM metallopeptidase domain 22)
- LRFN1 (leucine rich repeat and fibronectin type III domain containing 1)
- DAGLA (diacylglycerol lipase alpha)
- NETO2 (neuropilin and tolloid like 2)
- GSG1L (GSG1 like)
- GRIK1 (glutamate ionotropic receptor kainate type subunit 1)
- GRIN2C (glutamate ionotropic receptor NMDA type subunit 2C)
- GRIA3 (glutamate ionotropic receptor AMPA type subunit 3)
- NETO1 (neuropilin and tolloid like 1)
